microRNA set: Salmonella infection
Species: Gallus gallus
Database: miEAA, KEGG mature

microRNAs (6):
gga-miR-1697, gga-miR-16-5p, gga-miR-1623, gga-miR-1467-5p, gga-miR-130a-3p, gga-miR-217-5p
